Organism: Homo sapiens
Source: Enrichr library Rummagene transcription factors
Set type: gene sets mined from supplementary tables of open-access papers
Resource: https://rummagene.com/

Genes (1070):
MAMLD1, AKR1C4, TAF13, SSTR1, IFI44, SLC1A2, SCOC, PODN, ATP6V0D1, SH3BGR, PALM2AKAP2, POGLUT2, TK1, PTN, EEF1A1P5, NYNRIN, HSP90B2P, TOP2A, SQOR, DDIT4, FOXM1, CADM1, PCDHA1, SYNPO, COMP,
DPH5, PBX3, BOC, MYLK, TXNRD1, NANOS1, DHCR24, SLC1A4, P4HA1, CDH18, SEL1L3, CALR, PHYHD1, SOBP, DPYSL3, SEPTIN6, UPF1, PKIG, HMMR, SMCO4, OAS3, ASNS, NGF, CLK1, PTTG3P,
EIF1B, AK4P3, GDF6, PAM, COL8A2, ICE2, RASL11B, ZNF800, PEAR1, SLC1A5, PTGER2, RAB39B, NHSL1, SLC8A1, SLFN5, HTRA3, NKD2, C1QTNF3, GXYLT2, SULF1, MFAP2, COPE, RPS29, UGGT2, PDXDC1,
CENPF, RMI1, PLA2G4A, SCRN1, KCNS3, RCAN1, USP45, CHST2, OLFML2B, DAB1, NCALD, CUBN, MAP7, ERG28, HTR2A, DRC8, ARL4A, SLC35G1, BGN, KCNMA1, CCDC152, SELENBP1, EXOSC8, NPC2, CPNE1,
TXNDC15, PAPPA, ARHGAP28, OLFML2A, KCTD7, DYNC1H1, NPNT, ACYP2, ELOVL4, BMP1, MOCOS, ITPR1, DUSP6, ARL4D, ID2, NINJ2, GALNT5, GADD45B, GDF15, AKAP12, ARHGDIA, TUFT1, GLRX2, NPTX1, FNDC4,
SNX29P2, LY6E, DNAJC3, MYBL1, STMN2, IFI35, ULBP3, IL20RB, PRNP, MITF, TWF1, TGM2, TNFRSF21, KLF6, SKA1, WDR81, PLOD2, NDST1, BIRC5, CGRRF1, PMAIP1, TIMM8B, AJUBA, DCUN1D4, TFPI,
EDEM2, EEPD1, FRAS1, AARS1, CEP85L, TENT5A, CD276, EFEMP1, PABPC4, TMEM106B, EMILIN1, LARP6, SLC35B2, KCNMB2, FOS, GATD1, TOX2, TAP2, PNMA8A, TNFRSF10D, HSD17B7, SMTN, CAMK2N1, NRCAM, MTHFD1L,
SLC17A5, DACT1, LSS, HIF1A, OXTR, KLHL27, HSPA5, SERPINB7, CCSER2, FOXD1, AKR1C2, SRPRA, TSEN15, MAP9, MEDAG, DNM1, PABPC1L, ANKRD10, CCN1, KIF2A, COL14A1, RSPO3, TPD52L1, TSPAN2, PGGT1B,
EPM2AIP1, SETDB2, PER3, SEL1L, BEX2, SH3PXD2A, ZNF106, TNFRSF10C, IL17RD, UNC13B, DDX10, GCLM, SLC3A2, KLHDC3, STAT1, RNF187, CHAC1, PTCH1, ST6GALNAC5, PTGER4, TRIM52, OSBPL6, WNT2, ARAP1, TNFRSF10A,
RNF144A, IVNS1ABP, BNC1, CDC73, CCL2, STRBP, GXYLT1, UGCG, HDAC5, PPP3CA, ADAMTS5, ROR1, CCND1, NPAS3, ANXA3, GCNT1, MAN1C1, CFAP97, EFNB2, BTF3L4, LAMA1, STT3B, PMEPA1, COL12A1, PRDM2,
ARMH4, SFRP1, LPCAT3, KIFAP3, FADS3, NFKBIZ, MANF, IFITM1, SEMA3C, GPR153, TRIM16, STXBP6, BMP2K, TUBE1, SLC40A1, IARS1, EPHB3, DESI1, PTBP3, RGS4, TMEM267, HAS2, ANKRD28, UBE2QL1, RAET1E,
PDXDC2P, STC2, SOD2, CENPA, POLR1E, RPL34, AIMP2, DIO2, CDC20, HSPB7, WFDC1, NRG1, UNC5B, FKBP1A, EIF5, SUGCT, FN1, DUSP1, LEPR, C1GALT1, SH2B3, H2AC18, FBXL5, HSPA13, PDK1,
LMO4, CITED2, CDH13, ACVR2A, STARD9, RASSF1, TBC1D2B, MOB3B, PLPP4, AGPAT4, PMVK, CDON, SREBF1, VLDLR, FHL1, KIAA0930, UROD, EMC1, CTPS1, GABBR2, MX2, ACAT2, ANGPTL2, TFRC, RGS20,
SLC38A2, CNKSR2, MAP2K1, GPD2, YAF2, MMP11, CLCN6, ELAPOR2, CDC25B, FAM107B, BMI1, SECTM1, HK2, MXD4, RNF213, SORBS2, P4HA3, ST6GAL2, FNIP1, SLC4A4, ABCE1, AKNA, RPGR, GPAM, ARMCX1,
MXI1, SLC43A1, CDC50B, APOBEC3H, GRIA1, APOBEC3G, PCK2, BDNF, CENPE, OGN, CEBPA, HABP4, MAP3K6, PHLDA1, RAET1L, LRIG1, SEC11C, SERPINE1, HLX, CDKN3, PLAGL1, TP53RK, HYOU1, PDLIM4, RSPO1,
CAPG, ANXA6, BHLHE41, FKBP9, TTK, SYNE3, HSP90B1, CSTA, FMO1, ODC1, BMP6, INF2, ATP1B1, GPSM2, HS1BP3, NFASC, IL15, KBTBD3, ZBTB18, G0S2, STAC, IFI27L1, NEDD1, RGS3, TAFA5,
NMT2, COL6A1, GLS, TSPAN13, FOSL2, SLC7A11, FOXC1, JCAD, IRS2, TGFBR3, ALCAM, PMP22, SIAH2, CASP1, COL1A1, ASS1, SPINT2, B3GALT2, MICB, S1PR1, ARMC9, SERPINF1, DDX39A, CEP135, NOD1,
CDC42EP3, MTUS1, RPS14, FMNL2, REPS2, F10, ACTC1, EPAS1, HSPH1, SEPHS2, ABCC6, SPCS3, HNRNPA3, ZFR, WNT11, GRPEL2, SMOC2, GSN, SESN2, CCNB1, ARHGEF2, NARS1, PDE7B, RALY, FICD,
FAM110B, LYPD6, RWDD4, DLGAP5, FMN1, PDSS1, LDLR, GUCY1B1, ITSN1, CDH2, MAK16, MOXD1, PTTG1IP, ADGRD1, R3HCC1L, DPT, PDXK, CCN5, ANP32E, FKBP5, AK5, COMMD3-BMI1, SLC7A5, RETREG1, FGD6,
APOBEC3D, OMD, APOBEC3B, PMS1, ID1, PHACTR3, CXCL2, AKAP7, COL10A1, AFAP1, ADM2, TMEM47, IL7R, CDH11, JADE1, AP4E1, BRIX1, INPP4B, RORA, ARHGEF25, EDEM1, BBX, ZNF239, SYNPO2, MX1,
RUBCNL, H2AC19, DDX21, MICA, THBS1, TNFAIP6, RBAK, KIF1B, CYTH3, LYPD6B, OSBPL5, RAB7B, EBP, CDK5RAP2, PLSCR1, BNC2, TAF1D, MRTO4, MCUB, MFHAS1, PER2, HMGCS1, GDAP1, RHOJ, ACYP1,
HSPB8, IFI27L2, PTGFR, CXCL6, AP5Z1, DYSF, ALAD, MYCBP, PYCARD, NRIP3, EZR, ZNF436, PCLAF, PHETA2, HUNK, DPM3, ABRAXAS1, CERCAM, CPB1, SLC38A1, CPXM2, FZD8, MKNK2, IRX3, SLC43A3,
NPR3, CKS1B, GLA, TPGS1, THBD, COL6A3, BCAT1, SFXN3, ABCA8, ITGA3, EEF2K, EVA1A, RUNX1, SLC37A4, RIPK3, FAM180A, SCD, AKAP13, MREG, TRIB3, SEMA3A, PNO1, COMTD1, ADAMTS1, SPAG1,
EEIG2, ASTN2, CLIP1, CEBPG, ARHGAP5, FKBP1B, NAA15, PGAP1, GUCY1A1, TCIM, PDGFRL, GDF10, PHF20L1, PTAR1, PCGF5, LRRC49, MYO6, SNAPC1, FAR2, STC1, ADGRG6, CPM, KCNJ8, FAM167A, PTBP2,
SLC38A4, SGCD, BPHL, RNF144B, BEND3, CCND2, IFI27, EMP1, SDC4, CCT5, KRTAP1-4, PHF19, GAS1, KCTD15, BNIP3, ATP2B1, COMMD4, PTP4A1, FHL2, QPRT, ECM1, TRIL, KLF2, DCLK1, RAET1G,
MMP19, PHGDH, RMDN2, KLHL24, PTGS2, DTWD1, CBS, TIMP3, RTTN, RRAS2, AXIN2, UBN2, PRUNE2, VPS35, TNRC6B, DNM3, EFNB3, GCH1, LAMTOR4, KIAA1217, ACSF2, LRRC15, PLAT, SPRED1, GNPDA1,
AHNAK2, TCTN3, WARS1, NTM, PDCD1LG2, ZFP36L2, IL18R1, SH3BP4, GRHL1, SLC6A9, LPIN1, DCN, CENPV, WNT5A, SLC25A37, PKM, TFPI2, MEST, ABCB4, ELOVL6, CPA4, ABCA6, PTGDS, IER3, OSBPL8,
HSD17B14, ZC3HAV1L, MLPH, CLCN5, ULBP2, MASP1, ASPM, VEGFA, IFIH1, SPON1, SIPA1L2, IGF2, SRPX2, SYNE2, MMP27, GATA6, AKR1A1, IGSF10, SLC16A1, INHBE, SHMT2, KCNH1, POPDC3, TPK1, ORMDL1,
APCDD1, HMGCR, CELF2, LUM, MARCHF4, FKBP1C, CCPG1, TCF7, ZNF608, SPEN, DENND3, DENND2D, RPL37, MVP, ATF5, DDIT4L, GET4, ENAH, OSBPL11, KAT2B, DKK1, PTHLH, POR, NABP1, IGFBP3,
CD9, TMEM154, FXN, INSIG1, EIF3CL, SLC22A15, TRPC4, KCNE3, FADS2, IFFO1, RTN3, XPOT, CYS1, ATAD1, PITX2, LOXL2, RNF141, OSR2, B3GALT4, LRRC32, UAP1L1, AKR1C3, MGST3, EIF4EBP1, CILP2,
STEAP4, DRAM1, CIT, COL4A2, GPT2, MKI67, GLB1L, DDX3Y, MAFB, P3H3, THBS4, NAV2, PCSK9, PAWR, COL13A1, ELL2, GPRC5B, CCNE2, F3, SCARA3, GATA2, LAMP3, DBP, EEF1A1, TIGD2,
SAMHD1, UBE4B, MGP, FZD6, ABCC3, WASF3, CD99, MOB3C, FOXQ1, TMEM35A, CCDC8, GUK1, SYTL2, RSL1D1, HSPA9, ANG, EGR2, TENT5C, LMNA, CALHM6, SIX1, PTPRG, GNAQ, CSRP2, SFRP2,
LMCD1, ALDH1A3, TCEA1, VWA5A, LRP12, PODXL, CCNB2, SS18, HSD3B7, MFRP, CXCL5, CLGN, SAMTOR, AKIRIN1, APOBEC3F, STON1, LPAR6, PRRX1, FARS2, ID4, CRIM1, NSD2, ZNF655, KRT7, RCAN2,
NDRG1, KRTAP1-3, TGFB3, SRP19, KLHL5, STMN1, GLMP, EFHD1, TMSB15A, RBBP8, STAU2, PFN2, PALLD, CXCL3, ROBO2, NIBAN1, ADCY4, FOCAD, RRS1, SPAG4, CANX, CLEC11A, ULBP1, RAB42, TNFRSF11B,
HCFC1R1, SNX29, TRPV2, CIART, PTX3, SYBU, POLR2L, TRIB2, ZCCHC14, GDF11, KRTAP1-5, WDR1, PSAT1, ACP5, MAPRE2, VEPH1, SLC1A3, SERTAD4, ARHGAP6, INMT, CGREF1, SCAMP1, VSTM4, GFRA1, GPCPD1,
ABCC9, PDPN, SGCG, CTSK, EEF2, GSAP, H2AC20, ALDH3B1, BMP4, SLC33A1, PIM1, H2AC4, S100A4, PPT1, AHR, IGFBP5, ST3GAL1, FDFT1, TIAM2, EXOSC6, MT1X, RIOX2, NPAS2, TXNDC16, BHLHE22,
RAB3B, PLCB1, MBP, GPR68, EIF3C, GTPBP2, GGH, LURAP1L, NEK6, PVR, BYSL, SLC2A1, AOX1, CSTF3, DARS1, MTHFD2, SLC9A9, TMEM33, SLC7A8, EEF1E1, PTTG1, ME1, RGCC, MCTP2, SQLE,
EGR1, HMCN1, WWC1, DNM1L, CLU, PRRT2, SOX9, MARCHF2, KNL1, RDH10, CRIP1, TMEM135, MYO10, NETO2, CCL7, TRIM16L, PLXDC1, CYYR1, CREG1, TRMT6, CCDC50, KIF20A, ZFHX4, IFITM3, UQCRHL,
DUSP4, TMEM101, MAF, NUSAP1, TCF4, RBPMS, MTHFR, REEP2, SPON2, GULP1, ITIH5, GPNMB, SCRG1, MEF2C, BNIP3L, SERP2, VSIR, RASSF2, WSB1, RAB11FIP2, ZBTB20, GM2A, KRTAP1-1, HMOX1, MAML3,
N4BP2L2, N4BP2L1, LNPK, NRN1, LRRC17, KCNJ2, PLXNC1, AK4, FYCO1, HAPLN1, H2AC8, STON1-GTF2A1L, BCAS1, DHRS3, NTN4, RTP4, HRH1, EWSR1, SLF2, MT2A, SCFD2, TMEM51, CNN2, DBI, KLF13,
LGR4, AQP1, MIS12, FGF2, S1PR3, DNAJB9, ANPEP, SPOCK1, ANGPTL1, HINT3, IFNGR2, UBXN2A, ZFYVE26, ACTR2, LONP1, TNFRSF14, ALDH2, KRT18, ELL3, MVD, MACIR, TNFSF4, KLHDC8B, ETV1, NDRG4,
C1QTNF5, KREMEN1, TMEM119, COL4A1, C1QTNF6, FKBP11, PTER, DDAH1, SOWAHC, NLN, NEU1, PTTG2, GALNT1, IL6, RPL32, UQCRH, ADAM12, SNRPA, ZNF326, STARD7, CNPY4, LYST, FAXDC2, CMKLR2, LRRN4CL,
NUCB2, FDPS, BEX1, ANKRD37, CXCL1, STX3, ACSS2, AKR1C1, FABP3, SLC22A4, PTGER3, NFATC4, OLFM1, LBH, MMAB, UCHL1, CRABP2, TNFRSF10B, ABHD5, TNFAIP3

Gene set: PMC4686057-pone.0145107.s001.xlsx-CAA-C-Unnamed 0 TSHZ1
Study: PMC4686057
